GO term: pronephric nephron development
Species: Rattus norvegicus
Database: Gene Ontology annotations
Description: The process whose specific outcome is the progression of the pronephric nephron over time, from its formation to the mature structure. A pronephric nephron is the functional unit of the pronephros.
Identifier: GO:0039019
Parent terms: is a nephron development; part of pronephros development
Child terms with annotated genes: pronephric nephron tubule development (1)
Aspect: biological process
Evidence codes: IEA electronic annotation; ISO sequence orthology; ISS sequence or structural similarity

Genes annotated directly (2):
- Sec61a1 (SEC61 translocon subunit alpha 1): involved in, ISS; IEA; ISO
- Sec61a2 (SEC61 translocon subunit alpha 2): involved in, IEA

Further genes annotated to more specific terms (1):
- Hnf1b (HNF1 homeobox B)
